Organism: Mus musculus
Source: MSigDB 2026.2.Mm, GO biological process

Members (7):
- Tat (tyrosine aminotransferase)
- Gstz1 (glutathione transferase zeta 1 (maleylacetoacetate isomerase))
- Il4i1 (interleukin 4 induced 1)
- Pah (phenylalanine hydroxylase)
- Fah (fumarylacetoacetate hydrolase)
- Hgd (homogentisate 1, 2-dioxygenase)
- Hpd (4-hydroxyphenylpyruvic acid dioxygenase)

Set: GOBP_L_PHENYLALANINE_CATABOLIC_PROCESS
L-phenylalanine catabolic process
Exact source: GO:0006559
